Cell type: Vascular smooth muscle cell(VSMC), Heart muscle
Species: Mus musculus
Database: CellMarker 2.0
Cell Ontology: CL:0000359
Papers: Single-Cell RNA-Seq of the Developing Cardiac Outflow Tract Reveals Convergent Development of the Vascular Smooth Muscle cell. Cell reports 2019 (PMID 31365875)
Tissue: Heart muscle
Condition: normal

Marker genes (4):
- Acta2 (actin alpha 2, smooth muscle, aorta): experiment (PMID 31365875)
- Cald1 (caldesmon 1): experiment (PMID 31365875)
- Myl9 (myosin, light polypeptide 9, regulatory): experiment (PMID 31365875)
- Tagln (transgelin): experiment (PMID 31365875)
